# filamental artery

Organism: Danio rerio
Source: ZFIN single-gene phenotypes, by affected structure or process
Aspect: zebrafish anatomy

Artery of the gill filament.

Genes whose perturbation gives this phenotype (1):
- eng (endoglin): (decreased length) eng<ump11/ump11>; hu5333Tg; la116Tg (AB) ZDB-PUB-230602-39

Identifier: ZFA:0000666
Synonyms: filamental arteries
Parent terms: is a anatomical entity; is a artery; part of gill filament; part of pharyngeal vasculature
Child terms with annotated genes: afferent filamental artery (1); efferent filamental artery (1)
